# MRPL43

Organism: Homo sapiens
Source: miEAA, miRTarBase mature

microRNAs (3):
- hsa-miR-192-5p
- hsa-miR-215-5p
- hsa-miR-218-5p
